Compound: Kinome_909
Species: Homo sapiens
Database: DSigDB
Evidence: kinase inhibitor profiling, Roche panel

Targets (2):
- CDC7 (cell division cycle 7): Ki 2.51189 nM
- CLK4 (CDC like kinase 4): Ki 12.5893 nM
